AMELX (Homo sapiens): relations recorded in MSigDB transcription factor motif sets

AMELX has its expression controlled by BPTF; FOXJ2; PITX2.